Relations of Homo sapiens NOTCH4 in MSigDB transcription factor motif sets, through Pathway Commons

NOTCH4 has its expression controlled by AR; ETS2; FOXF2; JUN; NFE2; NFE2L2; NR3C1; STAT4; STAT6.